TMEM212 (Homo sapiens): relations recorded in curated interaction databases

TMEM212 interacts with HNRNPL (BioGRID) [PMID 28611215].